Organism: Homo sapiens
Source: ChEA3 tissue library, osteoblast
Content: genes co-expressed with the factor in samples of this tissue

Co-expressed genes (300):
PBRM1 GTF2A1 ZMYM4 ZC2HC1A JAK2 FER ZFP1 EPC2 SIKE1 THUMPD1 EXOC5 HOOK3 CGGBP1 MYO9A QSER1 SMARCAD1 TAOK1 STAG1 PTAR1 ZNF148 GNB4 ZNF507 UFL1 STAM2 PHF20L1
RAB30 NIPBL RSPRY1 FBXL3 PDS5A ETAA1 SLC30A9 STRN NHLRC2 RBM41 ARL5A CUL5 ZNF518A CSDE1 AKAP11 ELK4 CFAP97 ANKRD50 SPIN1 LCA5 RAD50 CILK1 LATS1 ZYG11B TDRD3
SRBD1 USP24 SPOPL DDX6 PPP4R3B SLK RBM12B GABPA ZNF644 ACSL3 SMAP1 APPL1 POLK CCDC6 PPIP5K2 MBNL1 MAP3K2 CASD1 USF3 TET2 HYCC2 TPP2 ZNF621 ZBTB6 CPSF2
RIF1 CAMSAP2 KRAS LRRC58 MED13 SMIM14 C2orf69 PHIP ZBTB41 TRIP11 PHC3 CAMK2D BRD10 ARID2 IBTK SMCHD1 ROCK2 RAB11FIP2 CEP290 SOS2 XRN1 ZFHX4 AGTPBP1 BAG5 PPM1A
TMTC3 RAP2A MAN1A2 KIAA1143 PDZD8 SLC36A4 PPP2R5E ATF2 USP16 HCFC2 IFT88 ASXL2 GSK3B AGPS NF1 OPA1 RO60 MORC3 ZBTB11 RALGPS2 DPY19L3 BPTF RUFY2 KLHL9 RP11-113D6.10
UBE3A PTP4A2 TRIM33 ZBTB14 BCLAF1 TRAPPC8 ZNF354C BTBD7 TWF1 INO80D ZNF25 ZBTB33 LMBR1 UBR1 UBTD2 SMAD5 GUF1 ZBTB37 GNAQ POT1 ZNF624 ATMIN ZMYND11 ZXDB PJA2
ARHGEF12 PDS5B ARHGAP21 AHNAK BICRAL ZHX1 CCDC88A CSNK1G3 KCTD3 DPP8 LTN1 ANKRD12 ZNF770 TRAPPC11 EBF1 ZBTB10 LARP1B ATRX UBE4A MARCHF7 PGGT1B PYGO1 RAD17 CLOCK BMI1
CRYBG3 NCOA2 SENP6 TNKS2 ZNF252P ALG10B LCOR URI1 SIRT1 ZFYVE16 DNAH10OS RBM27 FRS2 BRAF KMT2E KIFAP3 EEA1 NUDT11 MIER1 ALMS1 SPAG9 SCAF11 UBE2D4 RPS6KB1 TNKS
THAP12 BNIP2 TTC3 RAB33B USP34 CMTR2 USP47 ZNF441 NBPF1 RLIM FBXO25 RHOT1 ASH1L N4BP2 MAGI3 BMPR2 SLC25A46 UBE2Q2 PIK3C2A KAT6A RBM26 CDC42BPA ZNF623 MKLN1 TASOR
IDE MINDY2 ERCC6L2 STK17A RIMOC1 TRMT5 ARL13B SBNO1 TBC1D5 PUS7L ARHGAP35 ATF7IP RDX IQGAP1 KIF1B FBXO11 LPP ARB2A CBLL1 KLF12 AZIN1 ARHGEF6 MTX3 SPAST IPO8
MON2 SOS1 ZNF260 AHI1 LNPEP QKI SCAF8 ZNF708 SHPRH SLAIN2 ATG2B DIS3 PIGK CHIC1 WASHC4 PIBF1 SANBR MIB1 GNG12 ICE1 DCUN1D1 RBAK TENT2 KLHL42 GALNT1
ARHGAP32 PRKAA1 TSEN15 CAPRIN1 BEND6 ZNF41 XPO4 KMT2C DENND1B PABIR1 TEAD1 TMLHE SMG1 USP9X AFF4 DMXL1 TOP2B WDR35 ZNF322 MYNN ARFIP1 ZZZ3 PHKB SERAC1 PCM1

Transcription factor: CREB1 (cAMP responsive element binding protein 1)
